# TE-12

Organism: Homo sapiens
Source: Harmonizome dataset Sanger Dependency Map Cancer Cell Line Proteomics
Set type: cell line
Association: gene-cell line associations by differential expression of genes across cell lines
Measurement: protein expression by mass spectrometry

Higher abundance (100):
- PDS5B (PDS5 cohesin associated factor B)
- WDR5 (WD repeat domain 5)
- LY6D (lymphocyte antigen 6 family member D)
- MFAP1 (microfibril associated protein 1)
- CD9 (CD9 molecule)
- ACAD10 (acyl-CoA dehydrogenase family member 10)
- GNAI1 (G protein subunit alpha i1)
- PRPF38A (pre-mRNA processing factor 38A)
- VWA8 (von Willebrand factor A domain containing 8)
- CPT2 (carnitine palmitoyltransferase 2)
- SRGAP2 (SLIT-ROBO Rho GTPase activating protein 2)
- DHRS1 (dehydrogenase/reductase 1)
- GTF2I (general transcription factor IIi)
- EPB41L1 (erythrocyte membrane protein band 4.1 like 1)
- RGS19 (regulator of G protein signaling 19)
- FDXR (ferredoxin reductase)
- KRT13 (keratin 13)
- RTTN (rotatin)
- CUX1 (cut like homeobox 1)
- SUCLA2 (succinate-CoA ligase ADP-forming subunit beta)
- DSC3 (desmocollin 3)
- SLC1A3 (solute carrier family 1 member 3)
- DBT (dihydrolipoamide branched chain transacylase E2)
- CAMK4 (calcium/calmodulin dependent protein kinase IV)
- PLCB3 (phospholipase C beta 3)
- SMC6 (structural maintenance of chromosomes 6)
- PRPF40A (pre-mRNA processing factor 40A)
- PAX9 (paired box 9)
- NEO1 (neogenin 1)
- PRPF6 (pre-mRNA processing factor 6)
- FHL1 (four and a half LIM domains 1)
- PLCD3 (phospholipase C delta 3)
- CNOT12 (CCR4-NOT transcription complex subunit 12)
- KRT1 (keratin 1)
- DGKA (diacylglycerol kinase alpha)
- ARL6IP6 (ARF like GTPase 6 interacting protein 6)
- SCUBE1 (signal peptide, CUB domain and EGF like domain containing 1)
- ATP1A1 (ATPase Na+/K+ transporting subunit alpha 1)
- PTBP3 (polypyrimidine tract binding protein 3)
- KLF5 (KLF transcription factor 5)
- EPPK1 (epiplakin 1)
- PVOP2 (Pelvic organ prolapse, susceptibility to, 2)
- RPRD1B (regulation of nuclear pre-mRNA domain containing 1B)
- WBP4 (WW domain binding protein 4)
- LSM14B (LSM family member 14B)
- SUPT16H (SPT16 homolog, facilitates chromatin remodeling subunit)
- KRT10 (keratin 10)
- PRDX5 (peroxiredoxin 5)
- TYW1 (tRNA-yW synthesizing protein 1 homolog)
- ZC3H18 (zinc finger CCCH-type containing 18)
- PKP1 (plakophilin 1)
- GNG10 (G protein subunit gamma 10)
- LPCAT4 (lysophosphatidylcholine acyltransferase 4)
- SCRIB (scribble planar cell polarity protein)
- CHD7 (chromodomain helicase DNA binding protein 7)
- NSMCE4A (NSE4A component of SMC5/6 complex)
- PPIG (peptidylprolyl isomerase G)
- PDCD6 (programmed cell death 6)
- CAPN1 (calpain 1)
- SPTBN2 (spectrin beta, non-erythrocytic 2)
- RAD21 (RAD21 cohesin complex component)
- CA2 (carbonic anhydrase 2)
- BAIAP2 (BAR/IMD domain containing adaptor protein 2)
- ATP1B3 (ATPase Na+/K+ transporting subunit beta 3)
- KRT4 (keratin 4)
- THRAP3 (thyroid hormone receptor associated protein 3)
- NFRKB (nuclear factor related to kappaB binding protein)
- SSRP1 (structure specific recognition protein 1)
- ATP4A (ATPase H+/K+ transporting subunit alpha)
- CSNK1A1 (casein kinase 1 alpha 1)
- CSNK1D (casein kinase 1 delta)
- IQGAP2 (IQ motif containing GTPase activating protein 2)
- STAG2 (STAG2 cohesin complex component)
- PCNT (pericentrin)
- ACO2 (aconitase 2)
- GOT2 (glutamic-oxaloacetic transaminase 2)
- LOC101927523
- CBR4 (carbonyl reductase 4)
- RNGTT (RNA guanylyltransferase and 5'-phosphatase)
- SMC3 (structural maintenance of chromosomes 3)
- COL4A1 (collagen type IV alpha 1 chain)
- HSD17B8 (hydroxysteroid 17-beta dehydrogenase 8)
- TSC2 (TSC complex subunit 2)
- U2SURP (U2 snRNP associated SURP domain containing)
- DHTKD1 (dehydrogenase E1 and transketolase domain containing 1)
- IVD (isovaleryl-CoA dehydrogenase)
- BRINP1 (BMP/retinoic acid inducible neural specific 1)
- KRT5 (keratin 5)
- TAF6 (TATA-box binding protein associated factor 6)
- GLUD1 (glutamate dehydrogenase 1)
- SLC7A1 (solute carrier family 7 member 1)
- CHERP (calcium homeostasis endoplasmic reticulum protein)
- MSL1 (MSL complex subunit 1)
- CTDSPL2 (CTD small phosphatase like 2)
- SERPINB5 (serpin family B member 5)
- ITGA6 (integrin subunit alpha 6)
- PISD (phosphatidylserine decarboxylase)
- SF3B2 (splicing factor 3b subunit 2)
- AFAP1L2 (actin filament associated protein 1 like 2)
- TAF5 (TATA-box binding protein associated factor 5)

Lower abundance (98):
- ANK2 (ankyrin 2)
- RBM6 (RNA binding motif protein 6)
- STBD1 (starch binding domain 1)
- ZNF593 (zinc finger protein 593)
- ASCC3 (activating signal cointegrator 1 complex subunit 3)
- SMAD5 (SMAD family member 5)
- ATXN2 (ataxin 2)
- PPP6R1 (protein phosphatase 6 regulatory subunit 1)
- MAPRE3 (microtubule associated protein RP/EB family member 3)
- COPS7B (COP9 signalosome subunit 7B)
- FYCO1 (FYVE and coiled-coil domain autophagy adaptor 1)
- TXNDC9 (thioredoxin domain containing 9)
- CKS1B (CDC28 protein kinase regulatory subunit 1B)
- FKBP14 (FKBP prolyl isomerase 14)
- FGFR4 (fibroblast growth factor receptor 4)
- RND3 (Rho family GTPase 3)
- NDUFAF3 (NADH:ubiquinone oxidoreductase complex assembly factor 3)
- NAPA (NSF attachment protein alpha)
- CNRIP1 (cannabinoid receptor interacting protein 1)
- LYRM7 (LYR motif containing 7)
- PRKAR1B (protein kinase cAMP-dependent type I regulatory subunit beta)
- CENPV (centromere protein V)
- AKAP10 (A-kinase anchoring protein 10)
- RNF5 (ring finger protein 5)
- FDFT1 (farnesyl-diphosphate farnesyltransferase 1)
- PLCG1 (phospholipase C gamma 1)
- G3BP1 (G3BP stress granule assembly factor 1)
- BZW1 (basic leucine zipper and W2 domains 1)
- NCDN (neurochondrin)
- NMD3 (NMD3 ribosome export adaptor)
- RHEB (Ras homolog, mTORC1 binding)
- LOC105378547
- ERICH1 (glutamate rich 1)
- IRGQ (immunity related GTPase Q)
- TIMM8B (translocase of inner mitochondrial membrane 8 homolog B)
- GFER (growth factor, augmenter of liver regeneration)
- NDUFAF4 (NADH:ubiquinone oxidoreductase complex assembly factor 4)
- C5orf15 (chromosome 5 open reading frame 15)
- TSLIG2 (tRNA splicing ligase complex subunit 2)
- TMEM115 (transmembrane protein 115)
- POU3F4 (POU class 3 homeobox 4)
- ERCC6L (ERCC excision repair 6 like DNA helicase)
- TFRC (transferrin receptor)
- ALOX5 (arachidonate 5-lipoxygenase)
- TPM2 (tropomyosin 2)
- IFT140 (intraflagellar transport 140)
- AXL (AXL receptor tyrosine kinase)
- FGF2 (fibroblast growth factor 2)
- HOXB1 (homeobox B1)
- SPTY2D1 (SPT2 chromatin protein domain containing 1)
- CBFA2T2 (CBFA2/RUNX1 partner transcriptional co-repressor 2)
- PYCR2 (pyrroline-5-carboxylate reductase 2)
- EPS8L1 (EPS8 signaling adaptor L1)
- CORO7 (coronin 7)
- JUND (JunD proto-oncogene, AP-1 transcription factor subunit)
- RBM3 (RNA binding motif protein 3)
- SBNO1 (strawberry notch homolog 1)
- PLXDC2 (plexin domain containing 2)
- NPM1 (nucleophosmin 1)
- ISOC1 (isochorismatase domain containing 1)
- PDCL3 (phosducin like 3)
- CRTC2 (CREB regulated transcription coactivator 2)
- BRCA1 (BRCA1 DNA repair associated)
- COMMD9 (COMM domain containing 9)
- CHD5 (chromodomain helicase DNA binding protein 5)
- PDZD8 (PDZ domain containing 8)
- MARCKSL1 (MARCKS like 1)
- SYAP1 (synapse associated protein 1)
- DDX5 (DEAD-box helicase 5)
- MUC2 (mucin 2, oligomeric mucus/gel-forming)
- FGFRL1 (fibroblast growth factor receptor like 1)
- CMPK2 (cytidine/uridine monophosphate kinase 2)
- BIRC6 (baculoviral IAP repeat containing 6)
- PINX1 (PIN2 (TERF1) interacting telomerase inhibitor 1)
- HSD17B11 (hydroxysteroid 17-beta dehydrogenase 11)
- KRT79 (keratin 79)
- PELO (pelota mRNA surveillance and ribosome rescue factor)
- RAD18 (RAD18 E3 ubiquitin protein ligase)
- CNN1 (calponin 1)
- AASS (aminoadipate-semialdehyde synthase)
- SLC39A10 (solute carrier family 39 member 10)
- SMPD1 (sphingomyelin phosphodiesterase 1)
- IL1RAP (interleukin 1 receptor accessory protein)
- LACTB (lactamase beta)
- DYNC1LI1 (dynein cytoplasmic 1 light intermediate chain 1)
- PRDX4 (peroxiredoxin 4)
- ECE1 (endothelin converting enzyme 1)
- MKRN2 (makorin ring finger protein 2)
- PWP1 (PWP1 homolog, endonuclein)
- CHD1 (chromodomain helicase DNA binding protein 1)
- BRCC3 (BRCA1/BRCA2-containing complex subunit 3)
- RARS2 (arginyl-tRNA synthetase 2, mitochondrial)
- TBK1 (TANK binding kinase 1)
- VMA21 (vacuolar ATPase assembly factor VMA21)
- GRSF1 (G-rich RNA sequence binding factor 1)
- BCAT1 (branched chain amino acid transaminase 1)
- CEBPD (CCAAT enhancer binding protein delta)
- MTHFD2 (methylenetetrahydrofolate dehydrogenase (NADP+ dependent) 2, methenyltetrahydrofolate cyclohydrolase)

Link: https://cellmodelpassports.sanger.ac.uk/passports/SIDM00023
